3-beta-hydroxysteroid dehydrogenase [NAD(P)+]/C4-decarboxylase activity
Macaca mulatta, Gene Ontology annotations

Catalysis of the reaction: a 3-beta-hydroxysteroid-4-alpha-carboxylate + NADP+ = a 3-oxosteroid + CO2 + NADPH.

Identifier: GO:0000252
Synonyms: 3beta-hydroxy-4beta-methyl-5alpha-cholest-7-ene-4alpha-carboxylate:NAD(P)+ 3-oxidoreductase (decarboxylating); C-3 sterol dehydrogenase (C-4 sterol decarboxylase) activity
Parent terms: is a steroid dehydrogenase activity, acting on the CH-OH group of donors, NAD or NADP as acceptor
Aspect: molecular function
Evidence codes: IBA biological aspect of ancestor; IEA electronic annotation

Genes annotated directly (1):
- NSDHL (NAD(P) dependent 3-beta-hydroxysteroid dehydrogenase NSDHL): enables, IBA; IEA
